Organism: Mus musculus
Source: MSigDB 2026.2.Mm, Mammalian Phenotype Ontology

Members (21):
- Alx1 (ALX homeobox 1)
- Bmp7 (bone morphogenetic protein 7)
- Bnc2 (basonuclin zinc finger protein 2)
- Dlx2 (distal-less homeobox 2)
- Dlx5 (distal-less homeobox 5)
- Dlx6 (distal-less homeobox 6)
- Ece1 (endothelin converting enzyme 1)
- Ednra (endothelin receptor type A)
- Fgfr1 (fibroblast growth factor receptor 1)
- Foxc2 (forkhead box C2)
- Gas1 (growth arrest specific 1)
- Gja1 (gap junction protein, alpha 1)
- Gsc (goosecoid homeobox)
- Ift140 (intraflagellar transport 140)
- Mn1 (Mn1 proto-oncogene, transcriptional regulator)
- Otx2 (orthodenticle homeobox 2)
- Prrx1 (paired related homeobox 1)
- Ptch1 (patched 1)
- Rara (retinoic acid receptor, alpha)
- Scube1 (signal peptide, CUB domain, EGF-like 1)
- Tgfb2 (transforming growth factor, beta 2)

Gene list: MP_ABNORMAL_ALISPHENOID_BONE_MORPHOLOGY
any structural anomaly of either of the broad curved wing like expanses on each side of the sphenoid bone in adults; may exist independently in the young
Exact source: MP:0003235
